Organism: Homo sapiens
Source: miEAA, miRWalk GO mature

microRNAs (11):
hsa-miR-18a-3p, hsa-miR-128-3p, hsa-miR-15b-5p, hsa-miR-103a-3p, hsa-miR-10a-5p, hsa-miR-132-3p, hsa-miR-99a-5p, hsa-miR-93-3p, hsa-miR-16-5p, hsa-miR-124-3p, hsa-miR-335-5p

microRNA set: GO0042609 cd4 receptor binding
